CD28 dependent Vav1 pathway
Homo sapiens, Harmonizome dataset Reactome Pathways 2014

Link: http://www.reactome.org/PathwayBrowser/#/R-HSA-389359
Set type: pathway

Genes (12):
CD28, CD80, CD86, CDC42, FYN, GRB2, LCK, PAK1, PAK2, PAK3, RAC1, VAV1
